abnormal lymph node primary follicle morphology
Mus musculus (genes given as human orthologs), Harmonizome dataset MPO Gene-Phenotype Associations

any structural anomaly of an unstimulated network of follicular dendritic cells and small resting B cells in the lymph node cortex (Mammalian Phenotype Ontology, MP_0002345)

Link: http://www.informatics.jax.org/searches/Phat.cgi?id=MP:0002345
Set type: phenotype
Association: gene-phenotype associations from phenotyping studies of knockout mice
Measurement: association by various assays depending on phenotype

Genes (7):
CHST4, FUT7, LTA, PBX1, SLC35C1, TNF, TNFRSF13B
